Organism: Rattus norvegicus
Source: Gene Ontology annotations
Aspect: cellular component
Evidence codes: IBA biological aspect of ancestor; IDA direct assay; IEA electronic annotation; ISO sequence orthology; ISS sequence or structural similarity

Genes annotated directly (81):
- Ctsb (cathepsin B): located in, IDA PMID:7043996
- Slc2a1 (solute carrier family 2 member 1): located in, IDA PMID:10336852; IDA (part of hypothalamus; part of vasculature of brain; part of endothelial blood brain barrier; part of brain microvascular endothelial cell) PMID:11325341; IDA PMID:8214053
- Fas (Fas cell surface death receptor): located in, IDA PMID:10715265
- Des (desmin): is active in, IBA | located in, ISS; IEA; ISO
- LOC134486712 (platelet glycoprotein 4-like): located in, IDA PMID:12829625
- Trim72 (tripartite motif containing 72): is active in, IBA | located in, ISS; IEA; ISO
- Slc2a4 (solute carrier family 2 member 4): located in, IDA PMID:10336852; IDA (part of hypothalamus; part of vasculature of brain; part of endothelial blood brain barrier; part of brain microvascular endothelial cell) PMID:11325341; IDA PMID:12388133; IDA PMID:1881917; 3 more
- Slc8a3 (solute carrier family 8 member A3): is active in, IBA | located in, IDA PMID:11121386; IEA; ISO
- Abcc8 (ATP binding cassette subfamily C member 8): located in, IDA PMID:15647111; IEA
- Cltc (clathrin heavy chain): located in, IDA PMID:7536412
- Dtna (dystrobrevin, alpha): located in, IDA PMID:12416719
- Snta1 (syntrophin, alpha 1): is active in, IBA | located in, IDA PMID:7819523; IEA; ISO
- Casq1 (calsequestrin 1): located in, IDA PMID:15684334
- Cacna1c (calcium voltage-gated channel subunit alpha1 C): located in, IDA PMID:16483597; IDA PMID:21474431; IEA
- Gnas (GNAS complex locus): located in, IDA PMID:15961389
- Dmd (dystrophin): is active in, IBA | located in, IDA PMID:12037582; IEA; ISO
- Bsg (basigin): located in, IDA PMID:16434551
- Vcl (vinculin): located in, IDA (part of regular ventricular cardiac myocyte) PMID:1514597; ISS; IEA; ISO
- Kcnq1 (potassium voltage-gated channel subfamily Q member 1): located in, IDA PMID:14670813
- Ryr2 (ryanodine receptor 2): is active in, IBA | located in, IDA PMID:21474431
- Stx4 (syntaxin 4): located in, IDA PMID:12388133
- Anxa6 (annexin A6): located in, IDA PMID:8252600
- Ca4 (carbonic anhydrase 4): located in, IDA PMID:8911968
- Got2 (glutamic-oxaloacetic transaminase 2): located in, IDA PMID:23743348
- Ryr1 (ryanodine receptor 1): is active in, IBA | located in, IDA PMID:21474431; IEA
- Kcnj8 (potassium inwardly-rectifying channel, subfamily J, member 8): located in, IDA PMID:15647111
- Oprm1 (opioid receptor, mu 1): located in, IDA PMID:15961389; IDA PMID:26686371
- Nos3 (nitric oxide synthase 3): located in, IDA PMID:9111020
- Cav3 (caveolin 3): is active in, IBA | located in, IDA PMID:15961389; IDA PMID:16501018; IEA; ISO
- Cd36l1 (CD36 molecule like 1): located in, IDA PMID:12829625
- Ghrhr (growth hormone releasing hormone receptor): located in, IDA PMID:19293247
- Ank1 (ankyrin 1): located in, IDA PMID:9024692; IDA PMID:9664041
- Oprk1 (opioid receptor, kappa 1): located in, IDA PMID:26365878
- Dag1 (dystroglycan 1): is active in, IBA | located in, IDA PMID:10531619; IDA PMID:24824861; IEA; ISO
- Fxyd1 (FXYD domain-containing ion transport regulator 1): located in, IDA PMID:15961612; IEA; ISO
- Cacng1 (calcium voltage-gated channel auxiliary subunit gamma 1): located in, ISS; IEA
- Sspn (sarcospan): is active in, IBA | located in, ISO
- Cd59b (CD59b molecule): located in, IDA PMID:7515561
- Obscn (obscurin, cytoskeletal calmodulin and titin-interacting RhoGEF): is active in, IBA | located in, ISO
- Nos1 (nitric oxide synthase 1): located in, IDA PMID:7527495; IEA; ISO
- Popdc1 (popeye domain cAMP effector 1): is active in, IBA | located in, ISS; IEA; ISO
- Aqp4 (aquaporin 4): located in, IDA PMID:20849844; IDA PMID:29055082; IEA; ISO
- Vcam1 (vascular cell adhesion molecule 1): located in, IDA PMID:11870719
- Ncstn (nicastrin): located in, IDA PMID:16595164
- Cd36 (CD36 molecule): located in, IDA PMID:12829625
- Slc2a5 (solute carrier family 2 member 5): located in, IDA PMID:9820812; IEA
- Slc8b1 (solute carrier family 8 member B1): located in, IDA PMID:14625281
- Slc38a2 (solute carrier family 38, member 2): located in, IDA PMID:11834730
- Ptk2 (protein tyrosine kinase 2): located in, IDA PMID:12124360
- Pld2 (phospholipase D2): located in, IDA PMID:10801846
- Alox5 (arachidonate 5-lipoxygenase): located in, IDA PMID:15107407
- Abcc9 (ATP binding cassette subfamily C member 9): is active in, ISO | located in, IEA; ISO
- Plcb3 (phospholipase C beta 3): located in, IDA PMID:15362504
- Prkcq (protein kinase C, theta): located in, IDA PMID:7738116
- Chrm4 (cholinergic receptor, muscarinic 4): located in, IDA PMID:15961389
- Psen1 (presenilin 1): located in, IDA PMID:16595164
- Cacna1s (calcium voltage-gated channel subunit alpha1 S): located in, IDA PMID:21474431; IDA PMID:28044347; IEA
- Adcy5 (adenylate cyclase 5): located in, IDA PMID:15961389
- Atp1a1 (ATPase Na+/K+ transporting subunit alpha 1): is active in, IBA | located in, IDA (part of cardiac muscle cell) PMID:17442282; IEA; ISO
- Kcnd2 (potassium voltage-gated channel subfamily D member 2): located in, IDA PMID:10860776; IEA
- Dlst (dihydrolipoamide S-succinyltransferase): located in, IDA PMID:9405249
- Flnc (filamin C): located in, IDA PMID:21223964; IEA; ISO
- Kcnj11 (potassium inwardly-rectifying channel, subfamily J, member 11): located in, IDA PMID:12738227; IDA PMID:20971764
- Krt8 (keratin 8): located in, IDA PMID:15247274; ISO
- Pemt (phosphatidylethanolamine N-methyltransferase): located in, IDA PMID:9406167
- Alox15 (arachidonate 15-lipoxygenase): located in, ISS
- Ank3 (ankyrin 3): located in, IDA PMID:11796721; IDA PMID:15953600; IDA PMID:21223964; IEA; 1 more
- Atp1a2 (ATPase Na+/K+ transporting subunit alpha 2): located in, IDA PMID:17442282; IEA; ISO
- Akap6 (A-kinase anchoring protein 6): located in, IDA (part of regular ventricular cardiac myocyte) PMID:9679148
- Aqp1 (aquaporin 1): located in, ISS; ISO
- Alox12 (arachidonate 12-lipoxygenase, 12S type): is active in, IBA | located in, IDA PMID:15107407; ISS; ISO
- Adrb2 (adrenoceptor beta 2): located in, IDA PMID:15961389
- Plec (plectin): is active in, IBA; ISO | located in, IDA PMID:11482454; IDA PMID:21223964; IEA; ISO
- Fgf6 (fibroblast growth factor 6): located in, IDA PMID:10838161
- Adcy6 (adenylate cyclase 6): located in, IDA PMID:15961389
- Anxa5 (annexin A5): is active in, IBA | located in, IDA PMID:1833446
- Pde9a (phosphodiesterase 9A): located in, ISS; IEA; ISO
- Slc8a1 (solute carrier family 8 member A1): located in, IDA (part of regular ventricular cardiac myocyte) PMID:11053140; IDA PMID:11121386; IDA (part of regular ventricular cardiac myocyte) PMID:1514597; ISO
- Prkg1 (protein kinase cGMP-dependent 1): located in, IDA PMID:12855709
- Cacna1d (calcium voltage-gated channel subunit alpha1 D): located in, IDA PMID:21378599; IEA
- Slc9a1 (solute carrier family 9 member A1): located in, IDA PMID:20868366

Genes annotated directly: located in, IEA (22):
Slmap, Stac, Camk2d, Sntb1, Ppp3ca, Fgf13, Kcnb1, Kcnd3, Trdn, Cacnb1, Kcnk2, Dlg1, Cib3, Stac2, Sgcz, Ppp3r1, Sgce, Cacnb2, Cavin4, Stac3, Rtn2, Myot

Genes annotated directly: located in, IEA; ISO (18):
- Col6a1 (collagen type VI alpha 1 chain)
- Dysf (dysferlin)
- Sgcd (sarcoglycan, delta)
- Clcn1 (chloride voltage-gated channel 1)
- Krt19 (keratin 19)
- Lama2 (laminin subunit alpha 2)
- Atp2b4 (ATPase plasma membrane Ca2+ transporting 4)
- Cib2 (calcium and integrin binding family member 2)
- Cdh2 (cadherin 2)
- Sgcg (sarcoglycan, gamma)
- Sgcb (sarcoglycan, beta)
- Col6a2 (collagen type VI alpha 2 chain)
- Flot1 (flotillin 1)
- Mlip (muscular LMNA-interacting protein)
- Smpd4 (sphingomyelin phosphodiesterase 4)
- Atp1b1 (ATPase Na+/K+ transporting subunit beta 1)
- Bgn (biglycan)
- Sgca (sarcoglycan, alpha)

Genes annotated directly: located in, ISO (22):
- Dst (dystonin)
- Atp1a3 (ATPase Na+/K+ transporting subunit alpha 3)
- Fxyd7 (FXYD domain-containing ion transport regulator 7)
- Cacna1h (calcium voltage-gated channel subunit alpha1 H)
- Itga7 (integrin subunit alpha 7)
- Anxa1 (annexin A1)
- Anxa2 (annexin A2)
- Col6a3 (collagen type VI alpha 3 chain)
- Acp1 (acid phosphatase 1)
- Scn5a (sodium voltage-gated channel alpha subunit 5)
- Fkrp (fukutin related protein)
- Dtnbp1 (dystrobrevin binding protein 1)
- Utrn (utrophin)
- Kcnn2 (potassium calcium-activated channel subfamily N member 2)
- Svil (supervillin)
- Agrn (agrin)
- Popdc2 (popeye domain cAMP effector 2)
- Itgb1 (integrin subunit beta 1)
- Lamp1 (lysosome associated membrane protein 1)
- Ahnak (AHNAK nucleoprotein)
- Ank2 (ankyrin 2)
- Ccdc78 (coiled-coil domain containing 78)

Genes annotated directly: is active in, IBA (4):
- Anxa8 (annexin A8)
- Cav1 (caveolin 1)
- Cav2 (caveolin 2)
- Popdc3 (popeye domain cAMP effector 3)

Genes annotated directly: is active in, IBA | located in, IEA; ISO (4):
- Pgm5 (phosphoglucomutase 5)
- Cib1 (calcium and integrin binding 1)
- Sync (syncoilin, intermediate filament protein)
- Synm (synemin)

Further genes annotated to more specific terms (36):
Adra1a Adra1b Akap7 Bin1 Cacna2d1 Cacnb3 Cacng4 Cacng6 Cacng7 Cacng8 Capn3 Ednra Esr1 Ezr Igf1r Kcnj12 Kcnj2 Kcnj3 Kcnj5 Msn Nos1ap Ppp3cb Prkar2a Prkce Rdx
Rem1 Rrad Scn1a Scn1b Scn2a Scn2b Slc30a1 Sri Stbd1 Tgfb3 Vdr

GO term: sarcolemma
The outer membrane of a muscle cell, consisting of the plasma membrane, a covering basement membrane (about 100 nm thick and sometimes common to more than one fiber), and the associated loose network of collagen fibers.
Identifier: GO:0042383
Parent terms: is a plasma membrane
Child terms with annotated genes: T-tubule (75)
